# resistance to chemicals: decreased (praseodymium atom)

Organism: Saccharomyces cerevisiae S288C
Source: Saccharomyces Genome Database phenotype annotations

Genes whose perturbation gives this phenotype (43):
- AGE2 (GTPase-activating protein AGE2): null, homozygous diploid, systematic mutation set PMID:36188298
- ARL1 (Arf family GTPase ARL1): null, homozygous diploid, systematic mutation set PMID:36188298
- BBC1 (Bbc1p): null, homozygous diploid, systematic mutation set PMID:36188298
- COG5 (Golgi transport complex subunit COG5): null, homozygous diploid, systematic mutation set PMID:36188298
- COG6 (Golgi transport complex subunit COG6): null, homozygous diploid, systematic mutation set PMID:36188298
- CSG2 (mannosylinositol phosphorylceramide synthase regulatory subunit): null, homozygous diploid, systematic mutation set PMID:36188298
- DMA2 (ubiquitin-conjugating protein DMA2): null, homozygous diploid, systematic mutation set PMID:36188298
- DPH6 (diphthine--ammonia ligase): null, homozygous diploid, systematic mutation set PMID:36188298
- ENV11 (Env11p): null, homozygous diploid, systematic mutation set PMID:36188298
- FIS1 (Fis1p): null, homozygous diploid, systematic mutation set PMID:36188298
- GGA2 (phosphatidylinositol 4-phosphate-binding protein): null, homozygous diploid, systematic mutation set PMID:36188298
- GSR1 (Gsr1p): null, homozygous diploid, systematic mutation set PMID:36188298
- IRC14 (Dubious open reading frame; unlikely to encode a functional protein, based on available experimental and comparative sequence data; partially overlaps the verified gene YOR136W; null mutant displays increased levels of spontaneous Rad52 foci): null, homozygous diploid, systematic mutation set PMID:36188298
- IRC16 (Irc16p): null, homozygous diploid, systematic mutation set PMID:36188298
- IRC4 (Irc4p): null, homozygous diploid, systematic mutation set PMID:36188298
- JID1 (Jid1p): null, homozygous diploid, systematic mutation set PMID:36188298
- LCB3 (sphinganine kinase LCB3): null, homozygous diploid, systematic mutation set PMID:36188298
- NHX1 (bifunctional K:H/Na:H antiporter NHX1): null, homozygous diploid, systematic mutation set PMID:36188298
- PCL7 (Pcl7p): null, homozygous diploid, systematic mutation set PMID:36188298
- PUF4 (Puf4p): null, homozygous diploid, systematic mutation set PMID:36188298
- RIM20 (Rim20p): null, homozygous diploid, systematic mutation set PMID:36188298
- RIM8 (Rim8p): null, homozygous diploid, systematic mutation set PMID:36188298
- SAC7 (GTPase-activating protein SAC7): null, homozygous diploid, systematic mutation set PMID:36188298
- SAM1 (methionine adenosyltransferase SAM1): null, homozygous diploid, systematic mutation set PMID:36188298
- SLC1 (1-acylglycerol-3-phosphate O-acyltransferase SLC1): null, homozygous diploid, systematic mutation set PMID:36188298
- SLM1 (phosphatidylinositol 4,5-bisphosphate-binding protein): null, homozygous diploid, systematic mutation set PMID:36188298
- SNF11 (Snf11p): null, homozygous diploid, systematic mutation set PMID:36188298
- SNF7 (ESCRT-III subunit protein SNF7): null, homozygous diploid, systematic mutation set PMID:36188298
- SPL2 (Spl2p): null, homozygous diploid, systematic mutation set PMID:36188298
- SPT3 (transcriptional regulator SPT3): null, homozygous diploid, systematic mutation set PMID:36188298
- SRN2 (ESCRT-I subunit protein SRN2): null, homozygous diploid, systematic mutation set PMID:36188298
- SUR1 (mannosylinositol phosphorylceramide synthase catalytic subunit SUR1): null, homozygous diploid, systematic mutation set PMID:36188298
- SYS1 (Sys1p): null, homozygous diploid, systematic mutation set PMID:36188298
- TRS85 (Trs85p): null, homozygous diploid, systematic mutation set PMID:36188298
- UBP14 (ubiquitin-specific protease UBP14): null, homozygous diploid, systematic mutation set PMID:36188298
- VID28 (glucose-induced degradation complex subunit VID28): null, homozygous diploid, systematic mutation set PMID:36188298
- VPS36 (ESCRT-II subunit protein VPS36): null, homozygous diploid, systematic mutation set PMID:36188298
- VPS52 (Vps52p): null, homozygous diploid, systematic mutation set PMID:36188298
- VPS61 (Dubious open reading frame; unlikely to encode a functional protein, based on available experimental and comparative sequence data; not conserved in closely related Saccharomyces species; 4% of ORF overlaps the verified gene RGP1; deletion causes a vacuolar protein sorting defect): null, homozygous diploid, systematic mutation set PMID:36188298
- YDR455C: null, homozygous diploid, systematic mutation set PMID:36188298
- YJL193W (uncharacterized protein): null, homozygous diploid, systematic mutation set PMID:36188298
- YNL013C: null, homozygous diploid, systematic mutation set PMID:36188298
- YRR1 (Yrr1p): null, homozygous diploid, systematic mutation set PMID:36188298

Parent terms: is a resistance to chemicals: decreased
